Transcription factor: MTERF4 (mitochondrial transcription termination factor 4)
Species: Homo sapiens
Database: ChEA3 tissue library, heart
Content: genes co-expressed with the factor in samples of this tissue

Co-expressed genes (300):
CYTIP DYNC1LI1 TFCP2 ZNF620 ARMC10 RABL2A SLC67A2 TSLIG3C IGSF9 MOB4 PBLD PARP2 CDK20 AMD1P4 SLC9B2 MUC4 ZNF575 BEND4 AL354828.1 VNN3P TMEM232 TNPO1P1 SLC25A18P1 RP5-1000K24.2 TPTE
ATXN3L ZNF738 ARFRP1 RP9P GINS4 HPN CLN3 HERC2P4 FYRD1 RILPL2 C2CD5 IGHG1 SLC38A6 TEX9 KLHL8 AFAP1L2 CLCC1 CDK10 TUFT1 SPG21 BUD23 TMEM231 TMUB2 SNAPC1 RAP1B
RAF1 ATG10 ZNF875 MTMR3 STK11 TLR5 RAB3IP ZNF24 MRPS7 PIGL SUPT16H CLDN11 ASNS ARPC5 RPS3A AKNA PLEK SNRNP70 KPNA5 HBB RBM38 SORL1 NFX1 CTC1 VEGFA
SMG1 PABPC1 SOD2 SLMAP HNRNPUL2-BSCL2 SLC2A1 NES RPLP0P2 NEDD4 FCGR2A APLP2 DYNC1H1 BICC1 DAB1 B3GALT1 NEK2 ELAPOR1 MFSD2B INPP5F ARHGAP8 TULP2 MUC20P1 STAR KRT8P11 GNG3
ZCWPW2 FAM161A AGGF1P3 RPSAP69 OTOG SIGLEC21P OR7D1P RP11-72M10.8 RP11-28O3.1 RP11-15H7.2 OR11H6 OR14C36 AC009518.2 OPN1MW RP11-294C11.8 RPSAP5 KRT76 KRTAP5-5 ZNF33CP DDX6P2 DUX4L19 RP11-160H12.3 TENM1 KCNV2 PKMP5
TNRC18P3 USP9YP3 UBASH3A AC007551.2 RP11-820K3.3 SHC1P2 GFRAL FRMPD2B CKAP2P1 SLC25A38P1 PPP1R26P2 RP11-98P2.1 GAPDHP20 PATE1 RPL21P135 ARHGAP42P4 PDILT RP11-331G2.6 RP11-1016B18.1 FAM9B SLC6A11 RP11-270M14.1 SCML4 SPATA21 CD70
RP13-130D24.1 RAET1K KIF18B TP53AIP1 CFAP46 ETF1P2 CPB2 RP11-334E6.2 RP11-52B19.10 HSP90AA2P CLLU1 CHIAP2 DISP1 SWSAP1 UGT1A10 AC008686.1 CACNA1B SULT1C4 KB-1980E6.2 PCDHA9 AC083899.1 HMGB1P8 MTBP KCNAB3 CCL28
SLC9A4 AK7 KRT18P59 TDRD12 CIROZ ANKRD36BP2 RGS8 PSG6 SPATA31C1 TTPA PNPLA1 SLC38A11 FCGR3B NOS2P3 UPP2 C4orf36 RP11-402K9.1 TSSK1A RP3-499B10.3 MPPED1 MROH8 RPS11P6 LAX1 TEX101 MAP3K15
RAET1E CFAP74 ARHGEF39 FUT3 ACBD7 IL1R2 RIMKLBP2 DEF6 SDR42E1 EEF1A1P4 GALR1 KLK10 ZFR2 ACER3 RNASE10 EVPL OR7E122P MAP1LC3C SLC27A5 FAM90A24 AMDHD1 DYNC2LI1 RP11-386I23.1 KLF2P4 SPC25
FRMPD1 MS4A4E CLCN2 GSDMA GCM1 CNBD2 RNF212 TRPV4 MZB1 ABCC2 SGO2 P2RX3 ZNF724 IKBKE MPZL3 TGFA SLC26A8 TREM1 OTOA PRDM7 AP003068.18 RAP1GAP TSPAN19 CDH15 ACTG1P9
ZNF114 CATSPERG AP1S3 RPS6KA5 NIBAN3 LY75-CD302 PSTPIP1 POLN MMP8 KCNC2 IGSF1 ZNF253 IFT20 ANKMY1 CAMK1G ZNF419 RP11-345J4.3 ARSK ZNF556 CASP8 NFKBIB MDS2 C16orf89 NTRK3 PLEKHD1
LRTOMT ALB MUC13 CCDC125 SLC7A14 SEC14L6 BMP8B GALK2 STAP2 CXCL16 KCNJ10 FHDC1 RP11-526A4.1 ADH4 SLC51A CTRL RP11-212P7.1 VRK2 C21orf58 KRT16P5 OCSTAMP CSN3 CD101 SNRPEP3 GCNT3
